# regulation of transcriptional start site selection at RNA polymerase II promoter

Organism: Bos taurus
Source: Gene Ontology annotations
Aspect: biological process
Evidence codes: IEA electronic annotation

Any process that modulates the rate, frequency or extent of a process involved in the selection of the specific location within the template strand of an RNA polymerase II promoter for hybridization of the cognate ribonucleotides and formation of first phosphodiester bond within the nascent transcript.

Genes annotated directly (1):
- PWWP2A (PWWP domain containing 2A): involved in, IEA

Identifier: GO:0001178
Synonyms: regulation of transcription start site selection at RNA polymerase II promoter
Parent terms: is a regulation of transcription, start site selection; is a regulation of transcription initiation by RNA polymerase II
Regulates: regulates transcriptional start site selection at RNA polymerase II promoter
